# PRELID2

Organism: Homo sapiens
Source: miEAA, miRTarBase mature

microRNAs (33):
- hsa-miR-1236-3p
- hsa-miR-127-5p
- hsa-miR-1289
- hsa-miR-129-5p
- hsa-miR-141-3p
- hsa-miR-153-5p
- hsa-miR-200a-3p
- hsa-miR-2113
- hsa-miR-22-3p
- hsa-miR-3134
- hsa-miR-3140-5p
- hsa-miR-3198
- hsa-miR-3928-5p
- hsa-miR-4294
- hsa-miR-4309
- hsa-miR-4534
- hsa-miR-4635
- hsa-miR-4680-3p
- hsa-miR-4753-3p
- hsa-miR-4778-3p
- hsa-miR-5010-3p
- hsa-miR-5189-3p
- hsa-miR-526b-5p
- hsa-miR-6514-5p
- hsa-miR-6515-3p
- hsa-miR-6740-3p
- hsa-miR-6806-3p
- hsa-miR-6809-3p
- hsa-miR-758-3p
- hsa-miR-7843-3p
- hsa-miR-8070
- hsa-miR-8082
- hsa-miR-942-5p
